microRNA set: lymphoproliferative syndrome
Species: Mus musculus
Database: miEAA, MNDR mature

microRNAs (1):
mmu-miR-155-5p
